Organism: Mus musculus (genes given as human orthologs)
Source: Harmonizome dataset MPO Gene-Phenotype Associations
Set type: phenotype
Association: gene-phenotype associations from phenotyping studies of knockout mice
Measurement: association by various assays depending on phenotype

Genes (10):
- ASIC3 (acid sensing ion channel subunit 3)
- TRIM2 (tripartite motif containing 2)
- LRP5 (LDL receptor related protein 5)
- BCL2 (BCL2 apoptosis regulator)
- PRSS56 (serine protease 56)
- FASLG (Fas ligand)
- NTRK3 (neurotrophic receptor tyrosine kinase 3)
- AIFM1 (apoptosis inducing factor mitochondria associated 1)
- LGR4 (leucine rich repeat containing G protein-coupled receptor 4)
- POU4F2 (POU class 4 homeobox 2)

Set: retinal ganglion cell degeneration
degeneration or loss of ganglion neurons located in the innermost nuclear layer of the retina of that receive visual information from photoreceptors via various intermediate cells such as bipolar cells, amacrine cells, and horizontal cells; axons from these cells form the optic nerve and connect mainly to the lateral geniculate nucleus (LGN) and to the suprachiasmatic nucleus in the brain (Mammalian Phenotype Ontology, MP_0008067)
Link: http://www.informatics.jax.org/searches/Phat.cgi?id=MP:0008067
